Set: mmu-miR-3963
Species: Mus musculus
Database: Enrichr library TargetScan microRNA 2017
Set type: predicted targets of a microRNA
Resource: http://www.targetscan.org/

Genes (1012):
Angel2, Ica1l, Srpk2, Nln, Klf16, Cadm2, Ccnd2, Bank1, Tbl1xr1, Pfkp, Tlx1, mt-Tp, Glis3, Ocrl, Stk10, Cisd1, Kcnj2, Blcap, Ctnnal1, Srrm4, KIAA0040, Myb, Srd5a3, Tial1, Slc26a7,
Il17rd, Gpr160, Epb41l5, Dennd6a, Fhdc1, Rab27b, Rbak, Tspo2, Dynlt3, Yes1, Spcs2, Ywhag, Lims1, Nos1ap, Trpc5, Sufu, Bmpr1a, Tbc1d4, Rnf170, Arrdc4, B3glct, Ache, Vps35, Pdcd2, Stum,
Parp16, Eps15, Nav1, Gpr35, Tgfbr3, Shc3, Lifr, Gprin3, Cntnap2, Ipcef1, Zc2hc1a, Osbpl9, Ubn2, Masp1, Pah, Shox2, Tnfsf15, Capn15, Cog6, Phf19, Sema6a, Slain2, Gxylt1, Ror2, Rev3l,
Fam221b, Tgoln2, Ms4a2, Lrrc57, Mfap3l, Kdm7a, Sap30l, Itga2, Rgma, Krt82, Kdelr2, Rps24, Kidins220, Gabrr2, Rho, Slc1a4, Or2h1, Adam18, Zswim4, Pdlim2, Ppp1r3c, Vgll4, Cant1, Sh3bp2, Cx3cr1,
Jdp2, Nceh1, Abi1, Epsti1, Dpysl3, Dpy19l1, Mgat4b, Map2k1, Vma21, Atp10b, Pla2g3, Tm9sf4, C14ORF37, Smg8, Tnfsf4, Sez6l, Ccn5, Cd69, Tpr, Fastkd2, Auts2, Slc2a3, Emb, B3gnt7, Vangl1,
Negr1, Parp8, Ajuba, Ect2, Sec14l4, ZNF606, Cldn22, Plekhg5, Gjb2, Csmd1, Wnk3, Arhgef10l, ZNF572, Fchsd1, Mapk9, C11ORF58, Strn, Psip1, Hycc2, Clmn, Nfia, Tnfrsf25, Plcb1, Samd8, Glb1l2,
Chek1, Slc6a6, Tax1bp3, Trim13, Cemip, A1cf, Ap1s2, Shisal1, Sdk2, Myt1l, Prnd, Eif4enif1, Trim27, Pcdha2, Kat6b, Nbea, Gngt2, Cldn12, Epm2a, Igfbp5, Pxdn, Kpna6, Pdlim5, Lrp6, Kdelr3,
Txlna, Angptl1, Hipk2, Perp, Xpr1, Pclo, Ptprb, Scn7a, Larp4b, Arl4c, Tmem94, Arfip2, C3ORF52, Ces4a, Atp2b2, Tnfsf13b, Klrg1, Sucla2, Snx24, Chd3, Dnajb1, Wdr70, Pakap, Add2, Prkch,
Dhx33, Rims3, Wasl, C1ORF115, Tmcc3, Ccdc152, Adamts14, Grhl1, Fgfr1op2, Syndig1l, Hgf, Atp8a1, Pnma5, Scn2a, Smco3, Cdh6, Pdxk, Pgap1, Cd99l2, Mllt3, Dip2b, Spsb4, Nr2f6, Chodl, Reps2,
Eva1a, Axin1, Mpzl1, Slc24a1, Gpr26, Nedd9, Kcnj10, Cbln4, Rfx2, Phactr3, Itm2a, Xpc, Sorl1, Rbm3, Vangl2, Kcnh8, Apba2, Heyl, Usp13, Adam10, Dnajc5g, Trim36, Atf7, Dok6, Brd1,
Cyth1, Rnf150, Srsf1, Fbxw9, Nsun2, Rock1, Ky, Grm5, Fgf14, D5Ertd579e, Onecut2, Kcnk10, Mars2, Taf9, Csmd2, Nupr1, Ttc14, P2rx4, TLX1NB, Psd3, Psme1, Megf9, Mob1b, Sox7, Fbxw4,
Ebf4, Wnt3a, Sdc4, Tab3, Zfp740, Tedc1, Plxna4, Poglut1, Cdc37, Fubp3, Jade1, Rbm41, Tmem135, Wnt7a, Arl8b, C6ORF120, Mtus2, Sh3bgrl2, Fance, Tpm1, Slc41a1, Adra2b, Dnajb2, Gemin8, Rbm27,
Slc30a7, Blmh, Jarid2, Ncstn, Lrrc8e, App, Idi1, Pde10a, Smurf2, Zfp654, Pou3f2, Vps36, Cxcl2, Cnnm2, Adam22, Tex22, Slc7a14, Spdef, Kcnk15, Pou2f2, Abca1, Gsdmc, Yipf2, Drg1, St8sia2,
Lactb, Plet1, Crispld2, Siglec1, Fermt1, Dmp1, Syncrip, Sfrp1, Zbtb10, Lox, Spast, Acer1, Kcna1, Erbb4, Ppara, Lmna, Dnmt3b, Kalrn, Zfp704, Ccnjl, Crls1, Abtb3, Tceanc2, Sec22a, L2hgdh,
Sema3f, Klc1, Igf2bp2, Pde11a, Srcin1, Map2, Mcts1, Ago1, Ssh2, Wdr82, Itgb8, Zfp652, Pla2g4d, Epb41l4b, Celsr1, Ptpn13, Gpr12, Plcxd3, Dock9, Ly6d, Vkorc1l1, Sh3tc2, Kif2b, Irak3, C12ORF29,
Washc4, Atg13, Ncam1, Xrra1, Rad54l, Epha10, Atp2b1, Adgrg6, Qki, Sin3a, Piga, Cilk1, Tspyl1, Rrp8, Atg2b, Iyd, Nr4a3, Dctn4, Slc5a8, Tbc1d2, Fat3, Trps1, Foxred1, Dlst, Gpat3,
Fgf5, Psca, Yipf6, Arpp19, Fbxo32, Nsl1, Wnt7b, Kcnip4, Mib1, Zbtb14, Slc35a3, Akap13, Trpm7, Ccpg1, Ammecr1l, Adgrg1, Msantd3, D630045J12Rik, Ptpmt1, Prkacb, Chmp2b, Pde4d, Sft2d3, Sox8, Smim19,
PRR34, Plek2, Ppp1r11, Arhgap21, Neurod4, Ppp1r14b, C5ORF30, Sh3glb1, Tesk1, Ccdc30, Arl1, C2cd4c, Cd83, Zbtb41, Isy1, Ddx3x, Dnhd1, Sbf1, Gdf2, F8, Cacnb4, Tgfa, Atad3a, Nmbr, Tnfaip8l3,
Stard3, Rasgrp3, Cxcl3, Clxn, Maz, Kansl2, Sox12, Wdcp, Atp1b3, Bmf, Naa15, Mindy1, FUT10, Zdhhc13, Nfat5, Pter, Klhl28, Rufy3, Itpripl2, Ttf2, C5ORF24, Slc22a13, Jade2, Rbl1, Lgsn,
Daam2, Pank1, Slc37a3, Tmem121b, Zdhhc21, Best1, Pex26, Gprc5b, Tnrc6b, Snx19, Armc10, Btg3, Atxn1, Amer1, Cdon, Tnfrsf9, Plekha7, Vapb, Kctd16, Nup35, Rlim, Kctd17, C2, Camta1, Pard6g,
KIAA1522, Krt80, Plxnc1, Rc3h1, Pknox2, Rab11fip4, Stx4a, Mcmdc2, Il11, Pdk3, Ankle1, Pten, Rspo3, Glra3, Oas2, Mipol1, Cdhr3, Vav3, Cks1b, Abce1, Rab3a, Ctns, Cd28, Iqsec1, G6pc1,
Sfrp5, Mcm9, Cdc73, Col18a1, ZNF395, Dhcr24, Arhgef18, Bnip2, Gfod1, Tril, Zfp42, Slc48a1, Kcnc1, Rhof, Myh7b, Fam120c, Pou2f3, Chst11, Pcgf5, Tab1, Aak1, Ano3, Tlr1, Erbb2, Vwa8,
Fignl2, Tppp, Arhgef7, Dusp4, CCDC140, Ddb2, Chrdl1, Tacr3, Rfesd, Eps8, Lrch1, Sort1, Slc23a1, Slc4a4, Socs4, Crb2, C7, Kctd2, Gcm2, Tceal9, Ccdc62, Srd5a2, Kpna3, Pomt2, Esr2,
Svopl, Slc31a1, Gabrg1, Acvrl1, Ppargc1b, Prdm15, Sphkap, Slco3a1, Pde6d, Fmn1, Zfp784, Fstl5, Slc41a2, Hormad1, Pfn2, P4ha1, Tnfsf11, Dscc1, Mier1, Bcar3, Fyb1, Crct1, Haus2, Thbd, Pcdh9,
Ttll11, Nsun5, Gli3, Tgds, Pgrmc2, Prdm13, Crebzf, Ypel4, Rnf44, Ets2, C1ORF141, Syt15, Smg1, Rab3b, Junb, Iqck, Phf20l1, Dicer1, Ufd1, Ppp3r2, Zc3h12d, Map4k3, Ift80, Runx1t1, Slc44a5,
Zfp507, Enc1, Calu, Tbx5, Camkv, Plag1, Heatr1, Sike1, Kncn, Mavs, Hfe, Pigo, SLC2A14, Proser2, Strbp, Sema3g, Lmtk2, Trdn, Mapre2, Amfr, Arhgap24, Chrne, Rhcg, Pi16, Dbndd1,
Atp6v1g3, Tmem125, Exosc2, Nav3, Api5, Cpne8, Mrpl49, Phf21b, Slc13a5, Itih6, Asgr2, Muc20, Synpo2, Pgbd5, Armc9, Fbxl20, Rcn1, Pacs1, C12ORF66, Cd55, Gucy1a1, Cd96, Vsig10, Pdia4, St3gal1,
Mgst2, Six3, Sema3e, Disc1, Ric3, Pip4k2b, Bpnt2, Dcp2, Rpusd4, Enah, Nmt1, Nagpa, Ipo7, Rassf2, Efna5, Lingo2, Lrrfip2, Creg1, Zfp661, Slc4a9, Naa16, Peli2, Adgra3, Sass6, Naa40,
Eral1, C1ORF210, Abca3, Rims2, Cd3e, Apof, Pafah1b2, Inka2, Ltb4r1, Qser1, Elavl3, Igf2bp1, Bnc2, Phactr2, Zfp354c, Dynlt5, Erc2, Fbxw2, Ahrr, Arf4, Cd84, Crkl, C11ORF87, Kctd7, Cers1,
Sik2, C11ORF95, Adamts1, Cep44, Frs2, Lep, Virma, Pgap6, Ube2q1, Sprn, Tenm1, Sv2a, Alpk3, SCD5, Slc16a6, Slc7a6, Paqr8, Pag1, Pappa, Slc66a1, Gipc2, Cap1, Npat, Slc17a4, Foxn2, Col14a1,
Atp6v1c1, Thpo, Tmem63a, Ezh1, Il24, Nt5c2, Nsd2, Fam219a, Bzw1, C4ORF19, Ksr2, Ubxn10, Map3k10, Rnf185, Nebl, Shroom4, St14, Scd1, Pmepa1, Gabrb2, Oscar, Dkk3, Mrtfb, Rnf24, Mblac2,
Pde4dip, Fxr1, Il13ra1, Aida, Lrp8, Ano5, Foxk1, Treml2, Ccdc186, St6gal2, Tnfaip8, ZNF544, Tc2n, Ppm1e, Ncmap, Zdbf2, Slc24a2, Hoxb2, Cd164, Dlg3, Eya3, Paip2b, Pdgfra, Ado, Sack1a,
Gabrr1, Ace, Epb41l2, Swsap1, Calcb, Olfml1, Gmeb1, Prlr, Zfp518b, F11, Pgm2l1, Otud3, Adap1, Otx1, Dennd5b, Mthfr, Lin28b, Klk6, Arhgap26, Fgfbp3, Tinf2, Sypl2, C8ORF59, Prom1, Wdr86,
Sv2b, Prpf4b, Lbh, Zfp407, Mnt, Kcnt1, Cdk12, Mcur1, Lpp, Smco1, Abhd16a, Dock4, Wdfy3, Specc1l, Ppm1f, Tmem237, Akap5, Lrfn4, Tmem203, Vps54, Adam11, Macc1, Vsir, Wwp1, Rasal1,
Emp2, Bcdin3d, Rnf141, Gem, Gm50487, Bcat1, Tnni1, Osbpl3, Jmjd6, Prss33, Ctnnb1, Cops7a, Tenm4, HCAR3, Gabrg3, Klhl24, Il4ra, Ntrk2, Txlng, Fchsd2, Bdh1, BAGE, Gcc1, Arf3, Il1r1,
Pi15, Pwp2, Serp1, Zcchc7, Gria1, Ptpru, Phf8, Iho1, Ffar2, Nrbp2, Agpat5, Tmprss4, Ak5, Tbx2, Amz2, Angptl4, Colgalt1, Ppp1r3g, Dnai7, Papolb, Tigit, Trim33, Dio2, Exd2, Mapkbp1,
Pdik1l, C11ORF42, Pde12, Foxf2, Sall3, Igf1, Ctrl, Hsd17b12, Arsb, Polr2a, Sh3pxd2b, Vwa3a, Ilf3, Adamts13, Vwa3b, Tmem150c, Rad23b, Kcng3, Dnajc6, Zfp91, Tulp4, Rprm, H6pd, Cast, Arhgef12,
Ivl, Rac2, Ralbp1, Sgcd, Pnrc1, Arhgef15, Ccne2, Shisa7, Nufip1, Hars2, Chtf8, Nenf, Ark2c, Rab11a, Prdm1, Mapk11, Armc8, Spock2, Atpaf1, Tada1, Pou2f1, Gfer, Stmn3, Ppp2ca, Kif1b,
Lrba, Clcn6, Rasal2, Dst, Kctd11, Fam162a, Slc38a4, Tet2, Tmem39b, Dcun1d1, Arhgap20, Tor1aip2, Gpr156, Desi2, Slc25a36, Scn8a, Frmd4a, Nr0b2, Smpd1, Slc1a2, Bcl11b, Insr, Cramp1, Tmem139, Asb6,
Rad51b, Clybl, Zfp217, Pnma8a, Bet1l, Flt1, Kdm1b, Kcnq5, Map3k2, Spock1, Trp73, Naa30, Inhbb, Cdk19, Vcf1, Katnip, Scn4b, Riok1, ZNF362, Pip4k2a, Znrf1, Adck5, Pdhx, Mcc, Utp23,
Ints6, Cbx5, Slitrk4, Arhgef37, Sf3b3, Pax7, Tmem47, Dusp8, Zswim5, Cln5, Dpysl2
